GO0061045 negative regulation of wound healing
Mus musculus, miEAA, miRWalk GO mature

microRNAs (8):
mmu-miR-15a-5p, mmu-miR-23b-3p, mmu-miR-24-3p, mmu-miR-7b-5p, mmu-miR-27b-3p, mmu-miR-324-3p, mmu-miR-136-5p, mmu-miR-140-5p
